nut allergic reaction
Homo sapiens, Harmonizome dataset DISEASES Text-mining Gene-Disease Association Evidence Scores

Set type: disease
Association: gene-disease associations from automated text-mining of biomedical literature
Measurement: association by text-mining

Genes (11):
CD63, PFN4, PFN1, PFN2, NUTM1, PTGDR2, STAT6, HLA-DRB1, CD80, ITGAM, HLA-B
